# GOBP_REGULATION_OF_SYSTEMIC_ARTERIAL_BLOOD_PRESSURE_BY_CIRCULATORY_RENIN_ANGIOTENSIN

Organism: Homo sapiens
Source: MSigDB 2026.2.Hs, GO biological process

regulation of systemic arterial blood pressure by circulatory renin-angiotensin

Members (21):
ACE, ACE2, AGTR2, ANPEP, ATP6AP2, CMA1, CPA3, CTSG, CTSZ, EDNRB, ENPEP, F2R, F2RL1, MME, OR51E2, PCSK5, PDE1C, PIEZO2, PRCP, PREP, REN

Exact source: GO:0001991
